# Kidney-kidney epithelial cell

Organism: Homo sapiens
Source: Harmonizome dataset Tabula Sapiens Gene-Cell Associations
Set type: cell type
Association: gene-cell type associations by differential expression of gene across cell types
Measurement: gene expression by RNA-seq

kidney epithelial cell from kidney associated with CL_0002518 (Tabula Sapiens)

Genes (100):
- CRYL1 (crystallin lambda 1)
- CYSTM1 (cysteine rich transmembrane module containing 1)
- PEPD (peptidase D)
- MSRA (methionine sulfoxide reductase A)
- TPMT (thiopurine S-methyltransferase)
- RAB29 (RAB29, member RAS oncogene family)
- LACTB2 (lactamase beta 2)
- KIAA1191 (KIAA1191)
- RAB11FIP3 (RAB11 family interacting protein 3)
- SUCLG1 (succinate-CoA ligase GDP/ADP-forming subunit alpha)
- ATP6V1E1 (ATPase H+ transporting V1 subunit E1)
- TTC38 (tetratricopeptide repeat domain 38)
- BDH2 (3-hydroxybutyrate dehydrogenase 2)
- CNDP2 (carnosine dipeptidase 2)
- CRYZ (crystallin zeta)
- NQO2 (N-ribosyldihydronicotinamide:quinone dehydrogenase 2)
- SHMT1 (serine hydroxymethyltransferase 1)
- SEPHS2 (selenophosphate synthetase 2)
- PTER (phosphotriesterase related)
- AKR7A2 (aldo-keto reductase family 7 member A2)
- ACO1 (aconitase 1)
- NIT2 (nitrilase family member 2)
- KHK (ketohexokinase)
- OCIAD2 (OCIA domain containing 2)
- ATP6V1C1 (ATPase H+ transporting V1 subunit C1)
- SETD3 (SET domain containing 3, actin N3(tau)-histidine methyltransferase)
- ACAA2 (acetyl-CoA acyltransferase 2)
- COMMD8 (COMM domain containing 8)
- DECR2 (2,4-dienoyl-CoA reductase 2)
- GCSH (glycine cleavage system protein H)
- ACADSB (acyl-CoA dehydrogenase short/branched chain)
- ECHS1 (enoyl-CoA hydratase, short chain 1)
- PEBP1 (phosphatidylethanolamine binding protein 1)
- PECR (peroxisomal trans-2-enoyl-CoA reductase)
- SIGIRR (single Ig and TIR domain containing)
- ALDH6A1 (aldehyde dehydrogenase 6 family member A1)
- ECHDC3 (enoyl-CoA hydratase domain containing 3)
- ACOT7 (acyl-CoA thioesterase 7)
- SNX4 (sorting nexin 4)
- PNPO (pyridoxamine 5'-phosphate oxidase)
- CLYBL (citramalyl-CoA lyase)
- SLC16A4 (solute carrier family 16 member 4)
- DERA (deoxyribose-phosphate aldolase)
- CMBL (carboxymethylenebutenolidase homolog)
- SLC25A30 (solute carrier family 25 member 30)
- ALDH1B1 (aldehyde dehydrogenase 1 family member B1)
- QDPR (quinoid dihydropteridine reductase)
- SLC37A4 (solute carrier family 37 member 4)
- AKR1A1 (aldo-keto reductase family 1 member A1)
- BPHL (biphenyl hydrolase like)
- PBLD (phenazine biosynthesis like protein domain containing)
- RBKS (ribokinase)
- ASRGL1 (asparaginase and isoaspartyl peptidase 1)
- GRHPR (glyoxylate and hydroxypyruvate reductase)
- FAM107B (family with sequence similarity 107 member B)
- DHTKD1 (dehydrogenase E1 and transketolase domain containing 1)
- NHERF1 (NHERF family PDZ scaffold protein 1)
- FAHD1 (FAH domain containing oxaloacetate decarboxylase 1)
- GLRX (glutaredoxin)
- KBTBD11 (kelch repeat and BTB domain containing 11)
- DNPH1 (2'-deoxynucleoside 5'-phosphate N-hydrolase 1)
- TEX30 (testis expressed 30)
- SUCLG2 (succinate-CoA ligase GDP-forming subunit beta)
- SH3YL1 (SH3 and SYLF domain containing 1)
- AP1S1 (adaptor related protein complex 1 subunit sigma 1)
- EHHADH (enoyl-CoA hydratase and 3-hydroxyacyl CoA dehydrogenase)
- DCPH1 (damage control phosphatase 1)
- ACAA1 (acetyl-CoA acyltransferase 1)
- AK4 (adenylate kinase 4)
- SLC25A16 (solute carrier family 25 member 16)
- IL32 (interleukin 32)
- GALNT11 (polypeptide N-acetylgalactosaminyltransferase 11)
- MTFR1 (mitochondrial fission regulator 1)
- MPC2 (mitochondrial pyruvate carrier 2)
- PPP1R16A (protein phosphatase 1 regulatory subunit 16A)
- PPP1R21 (protein phosphatase 1 regulatory subunit 21)
- OGG1 (8-oxoguanine DNA glycosylase)
- PLCL1 (phospholipase C like 1 (inactive))
- GGACT (gamma-glutamylamine cyclotransferase)
- ECI2 (enoyl-CoA delta isomerase 2)
- GUCD1 (guanylyl cyclase domain containing 1)
- RFK (riboflavin kinase)
- PHYH (phytanoyl-CoA 2-hydroxylase)
- DMGDH (dimethylglycine dehydrogenase)
- BIN1 (bridging integrator 1)
- LAMTOR5 (late endosomal/lysosomal adaptor, MAPK and MTOR activator 5)
- MAF (MAF bZIP transcription factor)
- ACBD5 (acyl-CoA binding domain containing 5)
- HSDL2 (hydroxysteroid dehydrogenase like 2)
- ASB13 (ankyrin repeat and SOCS box containing 13)
- IMPA2 (inositol monophosphatase 2)
- GALM (galactose mutarotase)
- FBXL5 (F-box and leucine rich repeat protein 5)
- USP38 (ubiquitin specific peptidase 38)
- SSX2IP (SSX family member 2 interacting protein)
- ABAT (4-aminobutyrate aminotransferase)
- ALDH4A1 (aldehyde dehydrogenase 4 family member A1)
- RNF152 (ring finger protein 152)
- ZNF684 (zinc finger protein 684)
- MT1G (metallothionein 1G)
